Organism: Caenorhabditis elegans
Source: WormEnrichr library Phenotypes WormBase 2018
Set type: genes associated with a phenotype

Genes (10):
- cuti-1 (Protein cuti-1)
- unc-9 (Innexin;Innexin unc-9)
- aspm-1 (Calponin-homology (CH) domain-containing protein)
- mab-25
- mab-7 (Protein male abnormal 7)
- mab-17
- mab-10 (NAB transcription cofactor mab-10)
- uba-1 (E1 ubiquitin-activating enzyme)
- ned-8 (Ubiquitin-like protein NEDD8)
- unc-62 (Homeobox protein unc-62)

Gene set: male fan morphology variant WBPhenotype:0001364
